Organism: Danio rerio
Source: Alliance of Genome Resources disease annotations
Evidence codes: IEA electronic annotation

Associated genes (2):
- tpm1 (tropomyosin 1 (alpha)): implicated via orthology, IEA based on TPM1 (Hsa), Tpm1 (Mmu)
- tpma (alpha-tropomyosin): implicated via orthology, IEA based on TPM1 (Hsa), Tpm1 (Mmu)

Disease: hypertrophic cardiomyopathy 3
A familial hypertrophic cardiomyopathy that has material basis in heterozygous mutation in the alpha-tropomyosin gene (TPM1) on chromosome 15q22.
Identifier: DOID:0110309
Synonyms: cardiomyopathy familial hypertrophic 3; CMH3
Parent terms: is a familial hypertrophic cardiomyopathy
